GO Biological Process Annotations
Organism: Homo sapiens
Source: Harmonizome
curated annotations of genes with biological processes

## dichotomous subdivision of terminal units involved in mammary gland duct morphogenesis
The process in which the terminal end of a mammary duct bifurcates. (Gene Ontology, GO_0060598)
Genes: AREG, TFAP2C

## regulation of dna recombination at telomere
Any process that modulates the frequency, rate or extent of DNA recombination within the telomere. (Gene Ontology, GO_0072695)
Genes: TERF2IP

## negative regulation of atp citrate synthase activity
Any process that stops, prevents or reduces the frequency, rate or extent of ATP citrate synthase activity. (Gene Ontology, GO_2000984)
Genes: CHCHD10, NIPSNAP2, PHPT1

## negative regulation of heart rate involved in baroreceptor response to increased systemic arterial blood pressure
Any process that stops, prevents, or reduces the frequency, rate or extent of heart contraction as a result of the baroreceptor response to increased blood pressure. (Gene Ontology, GO_0001985)
Genes: ADRA1A

## positive regulation of neutrophil mediated killing of gram-negative bacterium
Any process that increases the frequency, rate or extent of the directed killing of a gram-negative bacterium by a neutrophil. (Gene Ontology, GO_0070963)
Genes: F2RL1

## heterochromatin organization involved in chromatin silencing
Any process that results in the specification, formation or maintenance of the physical structure of eukaryotic heterochromatin and contributes to chromatin silencing. (Gene Ontology, GO_0070868)
Genes: BAZ2A

## regulation of toll-like receptor 5 signaling pathway
Any process that modulates the frequency, rate, or extent of toll-like receptor 5 signaling pathway. (Gene Ontology, GO_0034147)
Genes: TNFAIP3

## regulation of glutamate-cysteine ligase activity
Any process that modulates the activity of glutamate-cysteine ligase. (Gene Ontology, GO_0035227)
Genes: GCLM

## dissemination or transmission of organism from other organism involved in symbiotic interaction
The movement of an organism from a second organism to another place in the environment, where the two organisms are in a symbiotic interaction. The first organism may also move to a different organism. (Gene Ontology, GO_0051821)
Genes: NEDD4

## cellular process regulating host cell cycle in response to virus
Any cellular process that modulates the rate or extent of progression through the cell cycle in response to a virus. (Gene Ontology, GO_0060154)
Genes: BAD, BCL2L1, BCL2L11

## positive regulation of the force of heart contraction by chemical signal
Any process which increases the force of heart muscle contraction mediated by chemical signaling, hormonal, autocrine or paracrine. (Gene Ontology, GO_0003099)
Genes: ADRA1A, ADRA1B, ADRB1, EDN2

## regulation of telomere maintenance via semi-conservative replication
Any process that modulates the frequency, rate or extent of the semi-conservative replication of telomeric DNA. (Gene Ontology, GO_0032213)
Genes: TERF1, TERF2

## regulation of large conductance calcium-activated potassium channel activity
Any process that modulates the frequency, rate or extent of large conductance calcium-activated potassium channel activity. (Gene Ontology, GO_1902606)
Genes: GAL, GALR2

## regulation of proton-transporting atpase activity, rotational mechanism
Any process that modulates the rate of ATP hydrolysis by an ATPase. Catalysis of the transfer of a solute or solutes from one side of a membrane to the other according to the reaction: ATP + H2O + H+(in) = ADP + phosphate + H+(out), by a rotational mechanism. (Gene Ontology, GO_0010849)
Genes: PPIF

## vegf-activated platelet-derived growth factor receptor signaling pathway
A series of molecular signals initiated by the binding of a vascular endothelial growth factor (VEGF) to a platelet-derived growth factor receptor (PDGFR) on the surface of a cell, and ending with regulation of a downstream cellular process, e.g. transcription. (Gene Ontology, GO_0038086)
Genes: PDGFRA, PDGFRB, VEGFA

## negative regulation of golgi to plasma membrane protein transport
Any process that stops, prevents, or reduces the frequency, rate or extent of the transport of proteins from the Golgi to the plasma membrane. (Gene Ontology, GO_0042997)
Genes: CSK, GOPC, LYPLA1, LYPLAL1, PKDCC

## positive regulation of interleukin-6-mediated signaling pathway
Any process that increases the rate, frequency or extent of the series of molecular events generated as a consequence of interleukin-6 binding to a cell surface receptor. (Gene Ontology, GO_0070105)
Genes: GFI1

## g1 to g0 transition involved in cell differentiation
A cell cycle arrest process that results in arrest during G1 phase, whereupon the cell enters G0 phase, in the context of cell differentiation. (Gene Ontology, GO_0070315)
Genes: CAPN3, SLC39A5, ZNF503

## positive regulation by organism of immune response of other organism involved in symbiotic interaction
Any process in which an organism activates, maintains or increases the frequency, rate or extent of the immune response of a second organism, where the two organisms are in a symbiotic interaction. The immune response is any immune system process that functions in the calibrated response of an organism to a potential internal or invasive threat. (Gene Ontology, GO_0052555)
Genes: TLR2

## nodal signaling pathway involved in determination of lateral mesoderm left/right asymmetry
A series of molecular signals initiated by the binding of a nodal protein to an activin receptor on the surface of a target cell, which contributes to the establishment of lateral mesoderm with respect to the left and right halves. (Gene Ontology, GO_1900164)
Genes: CITED2, FOXH1, NODAL

## non-canonical wnt signaling pathway involved in heart development
The series of molecular signals initiated by binding of a Wnt protein to a frizzled family receptor on the surface of the target cell, followed by propagation of the signal via effectors other than beta-catenin and contributing to the progression of the heart over time. (Gene Ontology, GO_0061341)
Genes: VANGL2, WNT5A

## modulation by organism of defense response of other organism involved in symbiotic interaction
Any process in which an organism modulates the frequency, rate or extent of the defense response of a second organism, the response mounted by that organism in response to the presence of the first organism, where the two organisms are in a symbiotic interaction. (Gene Ontology, GO_0052255)
Genes: SLC25A6, TGFB1, TLR2

## apoptotic process involved in patterning of blood vessels
Any apoptotic process that is involved in patterning of blood vessels. (Gene Ontology, GO_1902262)
Genes: BAK1, BAX, LEF1, LRP5, SPI1, WNT7B

## alpha-amino-3-hydroxy-5-methyl-4-isoxazole propionate selective glutamate receptor clustering
The receptor clustering process in which alpha-amino-3-hydroxy-5-methyl-4-isoxazole propionate (AMPA) receptors are localized to distinct domains in the cell membrane. (Gene Ontology, GO_0097113)
Genes: APOE, DLG4, LRRTM4, NLGN1, SHANK3

## regulation of blood volume by renal aldosterone
The process in which the hormone aldosterone decreases the rate of diuresis and natriuresis resulting in increased blood volume. (Gene Ontology, GO_0002017)
Genes: CYP11B2, HSD11B2

## negative regulation of protein import into nucleus, translocation
Any process that stops, prevents or reduces the vectorial transfer of a protein from the cytoplasm into the nucleus, across the nuclear membrane. (Gene Ontology, GO_0033159)
Genes: GAS6, PARP10, PDE2A

## positive regulation of renal water transport
Any process that activates or increases the frequency, rate or extent of renal water transport. (Gene Ontology, GO_2001153)
Genes: INPP5K

## regulation of wound healing, spreading of epidermal cells
Any process that modulates the frequency, rate or extent of wound healing, spreading of epidermal cells. (Gene Ontology, GO_1903689)
Genes: GSN, RREB1

## spindle assembly involved in meiosis
The aggregation, arrangement and bonding together of a set of components to form the spindle that contributes to the process of meiosis. (Gene Ontology, GO_0090306)
Genes: ASPM, AURKA, FBXO5

## regulation of cd8-positive, alpha-beta t cell proliferation
Any process that modulates the frequency, rate or extent of CD8-positive, alpha-beta T cell proliferation. (Gene Ontology, GO_2000564)
Genes: HLA-E, IRF1, XCL1

